Gene list: PMC6079541-EMMM-10-e8304-s003.xls-Sig Up-SYMBOL
Species: Homo sapiens
Database: Enrichr library Rummagene signatures
Study: PMC6079541
Set type: gene sets mined from supplementary tables of open-access papers
Resource: https://rummagene.com/

Labelled up (114):
KRT7, CROT, PLAC8, C1QTNF6, CHRNB1, PSG4, TRNP1, SLC46A3, AKR1C4, COMT, PSG8, CEACAM1, PKIB, KCNJ15, CDC25B, TJP2, DUSP5, ADAM8, UCHL1, DENND1B, UGT1A6, CEACAM7, TENT5A, DENND11, MGLL,
PCDH7, NCOA7, RP2, TXNRD1, GJB4, APOL2, SGK1, C2CD4B, SDCBP2, AKR1C1, UGCG, IREB2, PSG1, PLAT, ATP6V0A1, P2RY6, GALNT5, EDN1, CAVIN2, PSG6, CSF2, SERPINB7, SH3KBP1, SLC2A9, BPNT2,
YOD1, NEDD4, DDAH1, FTL, DCP2, VWA1, CPEB3, KRTAP2-1, MAP2, KRT81, ANKRD46, PSG9, KCNB2, APOL3, PGM2L1, KRTAP2-4, SLC49A3, CEACAM5, CDKN1A, KRT75, APOL4, PLK2, CXADR, KBTBD8, ENC1,
KCNG1, ATP6V1A, CEACAM6, CEMIP2, SEC24A, APOL1, EZR, KRTAP2-2, RNF144B, LMO7, KRTAP2-3, CREBL2, SEC14L1, TMED5, PLOD2, SPINK6, PSG7, BCL2L1, CYFIP2, PSG3, TMEM40, CBX6, AGO2, CDH1, GXYLT1,
THBD, HS3ST1, AKR1C2, PDGFB, TNFRSF14, HYAL1, GASK1B, CPA4, IDS, AKR1C3, WWC1, EIF4EBP2, H1-2, DUSP1
